cytokine activity
Bos taurus, Gene Ontology annotations

The activity of a soluble extracellular gene product that interacts with a receptor to effect a change in the activity of the receptor to control the survival, growth, differentiation and effector function of tissues and cells.

Identifier: GO:0005125
Parent terms: is a receptor ligand activity
Child terms with annotated genes: chemokine activity (46)
Aspect: molecular function
Evidence codes: IBA biological aspect of ancestor; IDA direct assay; IEA electronic annotation; ISS sequence or structural similarity

Genes annotated directly (13):
- BMP6 (bone morphogenetic protein 6): contributes to, IEA
- CRLF1 (cytokine receptor like factor 1): contributes to, IEA
- CSF2 (colony stimulating factor 2): enables, ISS; IBA; IEA
- IL12A (interleukin 12A): contributes to, IBA
- IL12B (interleukin 12B): contributes to, IBA; IEA
- IL18 (interleukin 18): enables, IEA; ISS; IBA
- IL23A (interleukin 23 subunit alpha): contributes to, IEA | enables, IEA
- IL3 (interleukin 3): enables, ISS; IBA
- IL7 (interleukin 7): enables, ISS; IBA
- INHBA (inhibin subunit beta A): enables, ISS; IBA; IEA
- SCG2 (secretogranin II): enables, ISS; IBA; IEA
- TIMP1 (TIMP metallopeptidase inhibitor 1): enables, IEA; ISS
- VEGFA (vascular endothelial growth factor A): enables, IDA PMID:2798412

Genes annotated directly: enables, IEA; IBA (16):
BMP4 CSF1 CSF3 F1MPZ4 IFNL3 IL10 IL1A IL1B IL2 IL36G IL37 IL6 LIF LOC101902055 LOC112441453 OSM

Genes annotated directly: enables, IBA (59):
- IFNK (interferon kappa)
- LOC783912 (interferon alpha-H)
- BMP15 (bone morphogenetic protein 15)
- A0A3Q1LPD3
- BMP3 (bone morphogenetic protein 3)
- WNT10B (Wnt family member 10B)
- LOC618947 (interferon alpha-B-like)
- LOC784525 (interferon beta-2)
- IFNAG (interferon alpha G)
- GDF6 (growth differentiation factor 6)
- BMP7 (bone morphogenetic protein 7)
- IFN-TAU (interferon-tau-like)
- WNT11 (Wnt family member 11)
- INHBB (inhibin subunit beta B)
- WNT8B (Wnt family member 8B)
- IFNE (interferon epsilon)
- GDF7 (growth differentiation factor 7)
- WNT6 (Wnt family member 6)
- IFNT2 (interferon tau)
- LTA (lymphotoxin alpha)
- BMP10 (bone morphogenetic protein 10)
- GDF10 (growth differentiation factor 10)
- BMP5 (bone morphogenetic protein 5)
- LOC781948 (interferon omega-1)
- INHBC (inhibin subunit beta C)
- LOC132345931 (interferon alpha-H-like)
- IFNAC (IFN-alpha C)
- IFNB3 (interferon, beta 3)
- IL22 (interleukin 22)
- WNT4 (Wnt family member 4)
- GDF5 (growth differentiation factor 5)
- IFNW1 (interferon, omega 1)
- INFAF (interferon alpha F)
- BMP8B (bone morphogenetic protein 8b)
- TGFB2 (transforming growth factor beta 2)
- GDF11 (growth differentiation factor 11)
- LOC523244 (interferon alpha-B-like)
- IFNT3 (interferon tau-3)
- WNT10A (Wnt family member 10A)
- IFN-tau-c1 (interferon tau c1)
- GDF3 (growth differentiation factor 3)
- IFNAB (interferon-alpha-B)
- WNT7A (Wnt family member 7A)
- GDF9 (growth differentiation factor 9)
- P07348
- TNF (tumor necrosis factor)
- INHA (inhibin subunit alpha)
- WNT16 (Wnt family member 16)
- LOC523509 (interferon omega-1)
- IFNB2
- WNT8A (Wnt family member 8A)
- LOC112447878 (interferon beta-3)
- IFNAD (interferon-alpha-D)
- IFNAA (interferon alpha-A)
- MIF (macrophage migration inhibitory factor)
- LOC112445660 (interferon tau-1)
- IFNAH (interferon alpha H)
- BMP8A (bone morphogenetic protein 8a)
- IFNB1 (interferon, beta 1, fibroblast)

Genes annotated directly: enables, IEA (44):
IL13, TNFSF9, CCL20, SECTM1A, TNFSF4, TNFSF12, LEFTY2, IL16, IL38, G3X886, IL36B, SECTM1, LIFR, FASLG, THPO, CD70, TNFSF18, LOC781977, A0AAA9TEJ0, IL25, IL36RN, IL6ST, IL17D, IL4, FGF2,
CCL1, IL11, IL17A, CLCF1, TSLP, TNFSF13, TNFSF8, ALKAL2, TNFSF10, IL17B, IL33, IL36A, NAMPT, CXCL8, IL1RN, IL17F, TNFSF13B, FLT3LG, EDN1

Genes annotated directly: enables, IBA; IEA (27):
- TNFSF11 (TNF superfamily member 11)
- NODAL (nodal growth differentiation factor)
- TGFB1 (transforming growth factor beta 1)
- IL15 (interleukin 15)
- WNT1 (Wnt family member 1)
- WNT2 (Wnt family member 2)
- WNT5A (Wnt family member 5A)
- NDP (norrin cystine knot growth factor NDP)
- IL20 (interleukin 20)
- IL19 (interleukin 19)
- CD40LG (CD40 ligand)
- IL5 (interleukin 5)
- TNFSF14 (TNF superfamily member 14)
- EDA (ectodysplasin A)
- IL26 (interleukin 26)
- LEFTY1 (left-right determination factor 1)
- CNTF (ciliary neurotrophic factor)
- MSTN (myostatin)
- GDF2 (growth differentiation factor 2)
- FAM3C (FAM3 metabolism regulating signaling molecule C)
- LTB (lymphotoxin beta)
- INHBE (inhibin subunit beta E)
- GDF15 (growth differentiation factor 15)
- IL9 (interleukin 9)
- EPO (erythropoietin)
- IFNG (interferon gamma)
- TNFSF15 (TNF superfamily member 15)

Further genes annotated to more specific terms (43):
- A0AAA9S2L4
- A0AAF6YUG4
- CCL11 (chemokine (C-C motif) ligand 11)
- CCL14 (chemokine (C-C motif) ligand 14)
- CCL16 (C-C motif chemokine ligand 16)
- CCL17 (C-C motif chemokine ligand 17)
- CCL19 (C-C motif chemokine ligand 19)
- CCL2 (chemokine (C-C motif) ligand 2)
- CCL21 (C-C motif chemokine ligand 21)
- CCL22 (C-C motif chemokine ligand 22)
- CCL24 (C-C motif chemokine ligand 24)
- CCL25 (C-C motif chemokine ligand 25)
- CCL26 (C-C motif chemokine ligand 26)
- CCL27 (C-C motif chemokine ligand 27)
- CCL28 (C-C motif chemokine ligand 28)
- CCL3 (chemokine (C-C motif) ligand 3)
- CCL4 (C-C motif chemokine ligand 4)
- CCL5 (C-C motif chemokine ligand 5)
- CCL8 (chemokine (C-C motif) ligand 8)
- CX3CL1 (C-X3-C motif chemokine ligand 1)
- CXCL10 (C-X-C motif chemokine ligand 10)
- CXCL11 (C-X-C motif chemokine ligand 11)
- CXCL12 (C-X-C motif chemokine ligand 12)
- CXCL13 (C-X-C motif chemokine ligand 13)
- CXCL14 (C-X-C motif chemokine ligand 14)
- CXCL16 (C-X-C motif chemokine ligand 16)
- CXCL17 (C-X-C motif chemokine ligand 17)
- CXCL2 (chemokine (C-X-C motif) ligand 2)
- CXCL3 (chemokine (C-X-C motif) ligand 3)
- CXCL5 (chemokine (C-X-C motif) ligand 5)
- CXCL9 (C-X-C motif chemokine ligand 9)
- GPR15LG (G protein-coupled receptor 15 ligand)
- GRO1 (chemokine (C-X-C motif) ligand 1 (melanoma growth stimulating activity, alpha))
- LOC100297044 (C-C motif chemokine 14)
- LOC112442293 (chemokine-like factor)
- LOC504773 (regakine 1)
- LOC508666 (C-C motif chemokine 23)
- LOC616364 (C-C motif chemokine 3)
- P80343
- PF4 (platelet factor 4)
- PPBP (pro-platelet basic protein)
- XCL1 (chemokine (C motif) ligand 1)
- XCL2 (chemokine (C motif) ligand 2)
